Gene set: PMC9538974-JCB 202111137 TableS3.xlsx-AD16 EX527 Up Genes GO BP-Unnamed 48
Species: Homo sapiens
Database: Enrichr library Rummagene signatures
Study: PMC9538974
Set type: gene sets mined from supplementary tables of open-access papers
Resource: https://rummagene.com/

Labelled up (17):
PPP1R9B, PRKG1, NPC1, PPARA, SIRPA, BMPR1A, GDF15, CLASP1, NCK2, MBD2, TRIB3, MINK1, MAP4K4, MAP1B, FKBP4, NCOR1, NEDD4
